Gene set: PMC3766266-1476-4598-12-70-S2.xlsx-Wang 24 down-Gene ID
Species: Homo sapiens
Database: Enrichr library Rummagene signatures
Study: PMC3766266
Set type: gene sets mined from supplementary tables of open-access papers
Resource: https://rummagene.com/

Labelled down (964):
UBE2I, LSM14A, MSANTD3-TMEFF1, DHX57, GFRA3, R3HCC1, SPINT2, PSMC3IP, CCT2, CDC7, ACVR2A, PHLPP1, RFC3, MSH6, KCNB1, TOX3, PSMD3, EIF4A3, POM121, UQCRFS1P1, ZNF708, CIT, POLR2I, EIF3K, CBX1,
POM121B, SUMO2, TOE1, ITGB3BP, CDC6, PPOX, DNMT1, SCAF8, PALM, HNRNPU, SUPV3L1, POLR2J, MKRN1, PRPF6, CDK19, SYMPK, CBFA2T2, ARL3, LBR, AURKA, CPSF4, EP400, TDG, UBXN1, SRSF1,
POLE, DBN1, CNTFR, POLA1, PCLAF, AGTPBP1, ZNF852, NIPBL, FANCG, CDH4, TLK2, BAZ1B, PDS5A, CREBBP, PRPF31, RPL27A, HSD17B10, HACL2, MACIR, PACS2, GABRB3, TENT4A, FUT9, DUSP8, NCAPD2,
TRAFD1, PCNA, HNRNPA0, ATAD2B, DDX52, STIL, PAFAH1B3, PRCC, MAB21L1, SEZ6L, THAP12, DDX49, RSBN1, MRPL9, ILF2, SUZ12, SETDB1, COPS6, TLN2, SCML2, FANCA, H2AZ2, ZBTB14, PSIP1, PRUNE1,
SNRNP35, HMGB3, TRIM32, PCBP2, H4C9, ODC1, GEMIN4, TFAP2B, MCM6, EDRF1, RBM14-RBM4, MARCKSL1, CLK2, ZFHX3, TAF7, CADM1, MEIS2, UTP18, EXO1, USP24, HSF2, HOXC4, PPM1D, H3C15, RRM2,
PAF1, SMC4, KIF2C, SARM1, RPS5, CLGN, BLMH, TLE4, FANCI, H4C3, MCF2L, POLB, HNRNPA1L3, SET, RPL8, PTPRF, PAIP1, H1-10, UBAP2L, GTF3C2, PRKDC, KAT8, TRRAP, USP7, ANP32CP,
BTBD3, GNAI1, RBM42, PRMT1, HNRNPAB, CHAF1A, TRIM33, COPS3, FOXN3, H4C6, SETSIP, NUBP1, CHD3, TBCD, GREB1, PIAS1, HMGN1, FOXO3, RPL30, TDRD3, U2AF1, APEX1, UNG, ZC3H4, HLTF,
ZNF595, MED13L, MAD2L1, SRSF3, KHDRBS1, RPL4, NOLC1, CDC25B, CD24, PPM1G, WAPL, MBOAT2, H4C11, HMGB2, RPLP0P6, PARP2, HADH, NRP2, ZNF384, SORBS2, NPFF, SYNE2, HIC2, RACK1, MYBL2,
GNB2, POM121C, FCHO1, PKIA, BUB1B, TPX2, ICA1, GNE, HNRNPR, ELOB, CASC3, BCAT2, PAICS, STAC, XRCC5, HIRIP3, UBA2, CDK11A, CS, ZNF670, PTTG2, XPO1, PHOX2B, COX11, CCNB2,
ELF2, GPX7, TBC1D30, CDK16, RND2, HDGF, CAND1, HNRNPH3, HMGA1, RRM1, CCNE1, SNRPC, TOPBP1, CDT1, ZNF623, ECH1, BUB1, MTA1, RBM10, WDR18, REV3L, CHTOP, TFAM, CASP3, NTRK1,
NAP1L4, DYNLT1, HNRNPCL4, ADD2, NASP, SMARCA4, MTMR4, DHPS, ANP32B, CORO2A, RPL10A, CLK3, RPL22, ZMIZ1, ANKLE2, TFCP2, KLHL9, ARHGAP35, DPYSL4, MRPL12, SAC3D1, PRDX2, ARF5, DLGAP4, MMD,
ASXL1, HNRNPA3, H4C15, ILF3, NDC80, HNRNPA1L2, RALY, BTBD2, EBP, ST7, RPS2, B4GALT2, SMAD4, KDELR2, MCC, TAF5, GATA2, IPO9, CACNB3, ZNF24, CCT7, CCT3, NONO, ZC3H14, NCAPH,
RERE, SH3GLB1, COIL, TATDN2, TOP2A, RANBP2, ALKBH1, TSPOAP1, NCAPD3, PRKRA, RAB40A, CYFIP2, TCF12, NDUFB7, SGTA, SNRNP40, JUP, HNRNPA2B1, MCM3, RNASEH2B, FAM171A1, CSK, POLR2D, SRSF2, SAFB,
HNRNPM, PPP4C, ISL1, LIN37, SND1, TMOD1, RPS19, MTF2, IL7, PUM2, SP2, NDUFA6, THAP11, EDC4, SF3A3, CDC42EP4, CBX5, MACROH2A1, RALGPS1, ZNF493, PRR3, AKR1B1, GRK3, TMX4, SNRPF,
RPS15A, RPS7, CHGA, DHFR2, MZF1, ZNF728, TIMELESS, LSM12, SNRPE, RPL17, CASK, PUDP, SMARCA5, RPA1, KDM6B, BAZ2A, RPL13, TRIM28, KDM1A, CDC25C, SFPQ, CENPE, ZWINT, MPPED2, GAMT,
SRPK1, UBTF, PFAS, SEMA6C, CHAF1B, USP1, NUDT1, MTSS1, KDM5B, ORC5, SF3B3, KLHL23, PSMA2, BANF1, LMNB1, TUT4, RIMS3, ECPAS, GALK1, RBPJ, SMC1A, LRRTM2, HOXD3, ZNF638, HCRT,
CTPS1, TOX, APBA2, SNRPB, CDK6, RECQL4, IGSF3, DPYSL2, XK, HNRNPUL1, PELP1, U2SURP, RBM4, CSTF3, PSMC4, POLD3, SMARCE1, TIA1, LMNB2, ZNF428, DDX19B, ZBTB5, BRAP, MORC2, APLP1,
KCNG1, NOL4, RPLP0, TK1, HNRNPD, ANKRD46, CELSR2, ELP1, ORC2, PCGF2, PSMD12, CHST10, KIDINS220, CHD9, SLC29A1, ZNF490, H4C5, SRGAP3, RBMX, ZSCAN26, CENPA, IPO5, MDK, ZKSCAN7, TRAIP,
ACVR2B, SLC18A1, ZNF821, BCL9, KAT6B, URB2, HDAC6, SH2B2, SMIM8, DEK, SART1, PRIM2, SMC3, SLC25A13, ZNF146, PPP1R8, RAD51C, TUG1, TTI1, AHCY, PPP1R10, MEST, VRK1, TUBB2B, EHMT2,
LIG3, IDH2, TBL3, BRD3, AURKB, ADGRL1, HMX1, LSM3, ZNF652, SLCO3A1, PHF2, EIF3F, NCOA6, CTDNEP1, CCNB1, TRIM13, COG2, CCT6A, SEC11A, POLR2J3, INTS1, MEIS1, ZC3H13, RPL38, SPAST,
ZNF189, MAPRE1, RPL28, KRT10, FADS1, CCNF, TFAP4, NFYB, MCM7, CNOT9, APC2, DHX9, TFDP3, PASK, BRD1, CNOT3, NEURL1, BPTF, SPAG5, ZBTB39, GNAZ, NEMP1, CENPB, POLD1, RBM14,
STARD7, SRSF9, CXADR, SRSF6, BRCA1, GCN1, CERS6, RNASEH2A, ZNF880, SS18L1, NUP205, CDK4, HMGXB4, CDK11B, TRAF4, MKRN4P, PSMC3, BRF1, STAG1, EEF1G, MSH2, SPEN, FOXJ3, ZNHIT3, AUTS2,
JUN, GINS1, PHF21A, KIF11, TFDP1, TSTD2, RBBP4, POLE3, DCK, H4C16, FYN, MYH10, AFAP1, ZNF136, BCLAF1, PSPH, ZNF473, ZNF22, TUFM, CHD4, HNRNPA1, RBM15B, COX7A2L, GSE1, MCM4,
ZKSCAN1, KIFC1, TACC2, RAD51AP1, PRPF40A, EEF1A2, H4C8, MKI67, BBC3, PSMB7, SRSF7, LEPROTL1, AK1, TSPAN5, CCND1, H3C13, MDC1, CHERP, PHB2, H2BC5, SLC35B1, TAF4, CDKN1B, SPECC1L, CKS1B,
SF3B4, ELAVL4, MTREX, POLA2, PRRC2B, H2AZ1, FOXM1, ADNP2, ZNF716, DNAJC9, BCL7A, DDX23, CNOT4, VPS72, ZNF117, SPAG9, BAG6, RTF1, WEE1, DOCK4, NOC2L, ADRB2, FARP1, CNOT2, UBE2E3,
CCNE2, MPHOSPH9, TMEM97, LMO1, JARID2, LRRC42, ZBED4, GATA3, SOX15, HNRNPC, H4C14, ZNF718, DICER1, CDC45, BGLAP, ACTG1, NAP1L1, YPEL1, WTAP, SUGP1, CLASP1, SDC1, CKAP5, WASF1, H3C14,
SEPHS1, ZNF248, SUPT5H, LSM5, MAZ, EPHA5, BRD3OS, MCM5, KDM3B, H4C4, PGD, PPP1CC, NNT, EEF2, ZNF3, APPBP2, TARBP2, PIP4K2B, SENP3, PSMB3, EXOSC8, RETREG3, RGS7, OIP5, CIC,
ACTL6B, RAB40AL, PEX1, RPLP2, DLG5, JADE3, PLK4, DHFR, KCNQ2, RPL13A, ACP1, MARCHF7, GFRA2, RNPS1, TAF11, TANC2, RPS8, STMN1, NELL2, BCL11A, CNOT1, FLAD1, SUPT4H1, RPL39L, HNRNPDL,
ZNF124, DUT, FLRT1, CHST1, ZNF250, PAK5, H4C2, H1-0, MCM2, MPP3, POLDIP3, TTK, H4C13, SUGP2, DPF1, CDC25A, RPL27, SNRNP200, TRO, CILK1, MAPK7, RFC5, PQBP1, ADSL, TSPYL5,
MIEF1, SHC2, HMGN2, ZFP37, EIF3B, UQCRFS1, CMTR1, SMARCC1, FEN1, PRKAB1, FAU, TBX2, PLCL1, DBH, CAMLG, HMMR, PTMA, NVL, KAT6A, MFAP3, PLAGL2, RANBP1, YBX1, KIF23, NACAD,
RPP30, PCBP4, ZNF292, TBCC, RAD21, HNRNPCL1, SIAH1, SLC1A2, SHROOM2, RNF144A, RAE1, TSC2, TG, CEP135, ALMS1, PRPSAP1, ING3, PGAM2, BRCA2, MED1, CETN3, ACTL6A, SCRIB, TARDBP, POLR2J2,
SF3A1, MAPKAPK5, EFNB2, RTCB, MPDU1, ADCY1, TMEFF1, H4C12, LRRN3, FBL, ITGA8, LSM4, PAQR4, MATCAP2, NIPSNAP1, ZCCHC14, PTMS, CKS2, BRD8, PTPN4, ZNF804A, CCP110, HNRNPCL2, GRIK5, CENPF,
FRG1, RPS16, MYL6B, FSCN1, SMAD5, POLD2, SETBP1, NUP133, ZNF732, ZNF184, BID, PRPF8, KHSRP, RFC2, SMARCB1, SETD2, CCNA2, RAB40B, FAM168B, LIG1, RNF44, CRMP1, ZNF212, FUBP1, ADNP,
PTTG3P, RNFT2, RPA2, PTTG1, GRM8, CNTNAP2, NUP88, SF3B2, ZNF282, FAM32A, RAC3, TUBA1A, NUP160, KIF22, POGZ, MAP2K6, UBE2S, PLK1, SPC25, ZNF205, ALK, EZH2, BAG5, TRIP13, DDX39A,
SALL2, TTC28, FNBP1L, ANKRD40, PABPN1, ZNF726, RPL19, RPL18, FAM89B, EXOSC2, RUVBL2, DCAF7, RRP1B, SLC6A2, CRKL, ASPHD1, KIF14, SART3, TYMS, CTCF, SAP30, BPHL, YWHAQ, NSD2, FOXK2,
HCFC1, ZNF600, ZNF142, UBE2C, ZNF423, NPEPPS, GTSE1, NREP, POLR3C, FANCC, ERI3, ANP32A, MAOA, ESPL1, SOX11, PTOV1, PRKCB, ATP8A1, H2BC13, MED24, BOP1, RPS11, EPHB3, PBX1, CSE1L,
H4C1, PIK3R1, ZMYM4, SSRP1, NUP188, SP3, TEAD1, PATZ1, PROX1, SNRPA, DHX38, SOX5, CDKN3, RFC4, PRIM1, NUP155, TROAP, CCNG2, CDC23, PARP1, KDM4A, ZNF629, AKAP1, VEZF1, COL9A2,
RBP1, AKAP9, PYCR1, UCKL1, ADGRL3, TMPO, CDKN2C, PRPSAP2, SOX4, TBP, ZNF318, BIRC5, PUF60, DCTN3, NOP56, DCX, PHB1, TRA2B, HIP1R, USP33, CIZ1, CDKN1C, ADGRB2, ZNF90, CDC20,
CIB2, DDC, IGF2BP3, EPN2, BTF3, PA2G4, CYTH1, HDAC2, BBIP1, CTNNBIP1, FUS, EWSR1, H2AX, PIK3R3
